Organism: Xenopus laevis
Source: Gene Ontology annotations
Aspect: biological process
Evidence codes: IMP mutant phenotype

Genes annotated directly (1):
- rdd3.L (riddle 3 L homeolog): acts upstream of or within, IMP PMID:18693808

GO term: ventral aorta morphogenesis
The process in which the anatomical structures of the ventral aorta are generated and organized. The ventral aorta is a blood vessel in a single-pass circulatory system that carries de-oxygenated blood from the heart to the gills. In a single-pass circulatory system blood passes once through the heart to supply the body once.
Identifier: GO:0035913
Parent terms: is a aorta morphogenesis; part of ventral aorta development
